Transcription factor: PRDM2 (PR/SET domain 2)
Species: Homo sapiens
Database: ChEA3 tissue library, skin
Content: genes co-expressed with the factor in samples of this tissue

Co-expressed genes (300):
ATXN7, MRTFB, TET2, SMARCA2, KMT2E, CLIP1, NCOA3, CREBBP, AFF1, FOXN3, PIK3C2B, ANKRD12, HOOK3, XCR1, TET3, ARID1B, KLF3, NCOA2, ZC3H6, KLF8, UBN2, DICER1, ATAD2B, NFIA, MPP7,
SH3D19, DDI2, BAZ2B, REL, EMP2, MED13, EP300, LY75, RC3H1, NFIB, RNASE6, TJP1, NFAT5, MFSD6, EXPH5, PLXDC2, CCDC6, PCF11, EFCAB14, GAB1, TULP4, HIPK1, CSF2RB, TIAM1, TNRC6B,
SDR42E1, BCL11B, XRN1, BCL11A, DAAM1, TSHZ2, RP11-452N17.1, BCL6, TTC39B, GIMAP7, ABLIM1, SLC16A10, OTUD7A, KIAA1217, PRRC2C, PLEKHM3, SETBP1, HLF, CFLAR, DLG2, DOCK9, JMY, RORA, CLEC5A, AIF1,
EGR3, BRWD3, LRRC8B, PPM1L, ATF7IP, L3MBTL4, NCCRP1, KAT6A, BMPR2, ARID4A, EVI2B, PLEKHA1, CNOT6L, NCOA1, NFATC3, TRIM33, CACNB4, SERTAD4, HIVEP1, PPARGC1B, BPIFC, ELK4, BICRAL, P2RY14, CCSER2,
MAF, RFX7, GATAD2B, RP11-504P24.3, MAP3K2, RNPC3, NIPAL2, BRD10, CX3CR1, EIF4E3, VPS36, FBXL20, CACNB2, RASGRP1, PER3, BRAF, TAF1, FGFR2, ETV3, MAFB, CLEC7A, PLA2G4D, YPEL2, HDAC4, TPRG1,
FRY, KMT2A, TNFRSF19, LMO2, MPEG1, FRS2, PDZD2, RABGAP1L, NPIPB4, HYCC2, PTGER3, NCBP3, PNRC1, TCF4, SASH1, P2RY13, AIG1P1, MAP4K5, FAM135A, ARAP2, SRRM1, PCDHB14, LPP, HIPK3, MUC15,
RREB1, AFTPH, SLC15A1, UBE4B, MAP3K1, COBLL1, ZNF431, INO80D, MAST4, DSG1, PDCD4, REEP1, NIPBL, ATF7, WNK1, ARHGAP32, RELCH, LRIG2, YTHDC2, ZC3H11A, NEBL, SH3BP2, ATP10B, NCOA6, HLA-DQA1,
ALG13, RPL31P20, TTC22, SH3RF2, MTRNR2L8, TAOK1, CILK1, CARINH, P2RY1, ZNF292, LRRC37B, CLEC2A, ASXL2, PRKCB, REST, BAZ1A, ITM2B, TMPPE, BPTF, ROBO1, SIAH1, ABI3BP, KMT2C, TANC1, KCNC4,
RBBP6, RCOR3, ADAM28, GLCCI1, MARCHF1, SERTAD2, FBXW7, ZMAT1, N4BP2L1, ARNT, HECA, GRHL2, SPTLC3, PPP1R13B, SLC28A3, CASP10, SSH2, SIN3A, GAREM1, ATP6V1C2, ALDH5A1, TMEM65, UVSSA, GATA3, MCUR1,
DSC3, CLK4, GAN, AADACL2, CARD8, PLEKHH2, MBNL2, SOS1, PUM2, PHF21A, PRDM1, UNC93A, CPEB4, MYCBP2, CASP14, MBD5, ZNF273, FOSL2, NPNT, KDM7A, CDON, PLAGL1, MANSC1, KDM2A, SLTM,
CDC42SE2, SUCNR1, CD1E, ARPIN, ATF7IP2, SMG1, R3HDM2, ESYT3, USF3, SPEN, WDFY3, EBF1, CLINT1, AUTS2, MYO6, ZNF236, ANKHD1, MBNL3, THRB, GLI3, SERPINB13, DSC1, SELENOP, SPRY1, LRRC37A2,
ALDH2, PCMTD1, MYB, BMP2K, NHLRC2, EFNA5, ARID4B, SYNRG, ZNF662, LRATD1, MED13L, SFT2D2, GSDMA, CXCL14, FGD2, APCDD1, MBTD1, AXIN2, HAL, KIAA1328, SLC12A6, DMAC2L, MED14, SHTN1, CD1A
